cellular response to prostaglandin stimulus
Rattus norvegicus, Gene Ontology annotations

Any process that results in a change in state or activity of a cell (in terms of movement, secretion, enzyme production, gene expression, etc.) as a result of a prostagladin stimulus.

Identifier: GO:0071379
Parent terms: is a cellular response to hormone stimulus; is a response to prostaglandin; is a cellular response to lipid
Child terms with annotated genes: cellular response to prostaglandin E stimulus (23); cellular response to prostaglandin D stimulus (7)
Aspect: biological process
Evidence codes: IEP expression pattern; ISO sequence orthology

Genes annotated directly (3):
- Akr1c3 (aldo-keto reductase family 1, member C3): involved in, ISO
- Apob (apolipoprotein B): involved in, IEP PMID:16545597
- Pparg (peroxisome proliferator-activated receptor gamma): involved in, IEP PMID:11936221

Further genes annotated to more specific terms (28):
- Acaca (acetyl-CoA carboxylase alpha)
- Adamts1 (ADAM metallopeptidase with thrombospondin type 1 motif, 1)
- Adcy6 (adenylate cyclase 6)
- Akap8 (A-kinase anchoring protein 8)
- Akr1c2 (aldo-keto reductase family 1, member C2)
- Akt1 (AKT serine/threonine kinase 1)
- Ankrd13c (ankyrin repeat domain 13C)
- Ccl19 (C-C motif chemokine ligand 19)
- Ccl21 (C-C motif chemokine ligand 21)
- Ccr7 (C-C motif chemokine receptor 7)
- Fn1 (fibronectin 1)
- Igfbp7 (insulin-like growth factor binding protein 7)
- Mapk1 (mitogen activated protein kinase 1)
- P2ry4 (pyrimidinergic receptor P2Y4)
- P2ry6 (pyrimidinergic receptor P2Y6)
- Pax6 (paired box 6)
- Prkaa1 (protein kinase AMP-activated catalytic subunit alpha 1)
- Prkaa2 (protein kinase AMP-activated catalytic subunit alpha 2)
- Prkce (protein kinase C, epsilon)
- Ptgdr (prostaglandin D2 receptor)
- Ptgdrl1 (prostaglandin D2 receptor-like 1)
- Ptger2 (prostaglandin E receptor 2)
- Ptger3 (prostaglandin E receptor 3)
- Ptger4 (prostaglandin E receptor 4)
- Ptgfr (prostaglandin F receptor)
- Sfrp1 (secreted frizzled-related protein 1)
- Tnc (tenascin C)
- Tnfsf4 (TNF superfamily member 4)
